Organism: Drosophila melanogaster
Source: FlyBase signaling pathways

Members (18):
- E(bx) (Enhancer of bithorax)
- Socs44A (Suppressor of Cytokine Signaling at 44A)
- Ptp61F (Protein tyrosine phosphatase 61F)
- EloC (Elongin C)
- lig (lingerer)
- Rel (Relish)
- et (eye transformer)
- apt (apontic)
- EloB (Elongin B)
- Cul5 (Cullin 5)
- mir-let7 (let-7)
- mir-279 (mir-279 stem loop)
- Uba2 (Ubiquitin-like activating enzyme 2)
- ken (ken and barbie)
- Cul2 (Cullin 2)
- Socs36E (Suppressor of cytokine signaling at 36E)
- Su(var)2-10 (Suppressor of variegation 2-10)
- pzg (putzig)

Pathway: Negative regulators of jak-stat signaling pathway (JAKSTAT-N)
Identifier: FBgg0000884
Parent terms: subgroup of Jak-stat signaling pathway (JAKSTAT)
